Organism: Homo sapiens
Source: Harmonizome dataset GO Biological Process Annotations 2025
Set type: biological process
Association: gene-biological process associations from curated gene annotations
Measurement: association by literature curation

Genes (10):
ATP13A2 C1D GBA1 GGA3 LAPTM4B LDLR LRP2 MARCHF2 MOGAT3 USP8

Gene list: regulation of lysosomal protein catabolic process
Link: http://amigo.geneontology.org/amigo/term/GO:1905165
